Factor: MTOR (mechanistic target of rapamycin kinase)
Organism: Homo sapiens
Source: GTRD 20.06 (part 2 of 3)
Method: at least one ChIP-seq meta-cluster of the factor in the promoter, -1000 to +100 bp from the transcription start site

Bound genes, continued:
ENSG00000254342, ENSG00000254348, ENSG00000254442, ENSG00000254456, ENSG00000254678, ENSG00000254687, ENSG00000254708, ENSG00000254732, ENSG00000254762, ENSG00000254791, ENSG00000254860, ENSG00000255093, ENSG00000255104, ENSG00000255136, ENSG00000255161, ENSG00000255174, ENSG00000255234, ENSG00000255254, ENSG00000255267, ENSG00000255280, ENSG00000255356, ENSG00000255369, ENSG00000255439, ENSG00000255508, ENSG00000255517,
ENSG00000255568, ENSG00000255641, ENSG00000255663, ENSG00000255669, ENSG00000255723, ENSG00000255819, ENSG00000256030, ENSG00000256044, ENSG00000256100, ENSG00000256155, ENSG00000256206, ENSG00000256210, ENSG00000256500, ENSG00000256566, ENSG00000256825, ENSG00000256861, ENSG00000256943, ENSG00000256950, ENSG00000257005, ENSG00000257129, ENSG00000257135, ENSG00000257169, ENSG00000257359, ENSG00000257489, ENSG00000257545,
ENSG00000257599, ENSG00000257611, ENSG00000257622, ENSG00000257643, ENSG00000257800, ENSG00000257839, ENSG00000257848, ENSG00000258101, ENSG00000258120, ENSG00000258186, ENSG00000258244, ENSG00000258256, ENSG00000258290, ENSG00000258311, ENSG00000258325, ENSG00000258446, ENSG00000258457, ENSG00000258566, ENSG00000258657, ENSG00000258658, ENSG00000258665, ENSG00000258674, ENSG00000258813, ENSG00000258815, ENSG00000258924,
ENSG00000259060, ENSG00000259132, ENSG00000259164, ENSG00000259171, ENSG00000259179, ENSG00000259235, ENSG00000259307, ENSG00000259354, ENSG00000259418, ENSG00000259441, ENSG00000259467, ENSG00000259477, ENSG00000259522, ENSG00000259564, ENSG00000259573, ENSG00000259630, ENSG00000259637, ENSG00000259641, ENSG00000259699, ENSG00000259786, ENSG00000259826, ENSG00000259925, ENSG00000259983, ENSG00000259987, ENSG00000260018,
ENSG00000260081, ENSG00000260170, ENSG00000260173, ENSG00000260213, ENSG00000260249, ENSG00000260404, ENSG00000260430, ENSG00000260493, ENSG00000260498, ENSG00000260565, ENSG00000260669, ENSG00000260678, ENSG00000260729, ENSG00000260782, ENSG00000260905, ENSG00000260910, ENSG00000260927, ENSG00000261029, ENSG00000261067, ENSG00000261265, ENSG00000261348, ENSG00000261424, ENSG00000261459, ENSG00000261485, ENSG00000261514,
ENSG00000261575, ENSG00000261606, ENSG00000261717, ENSG00000262099, ENSG00000262294, ENSG00000262304, ENSG00000262352, ENSG00000262879, ENSG00000263020, ENSG00000263096, ENSG00000263627, ENSG00000263809, ENSG00000263884, ENSG00000264187, ENSG00000264289, ENSG00000264488, ENSG00000264772, ENSG00000264845, ENSG00000265257, ENSG00000265415, ENSG00000265428, ENSG00000265888, ENSG00000265934, ENSG00000266076, ENSG00000266251,
ENSG00000266527, ENSG00000266575, ENSG00000266885, ENSG00000266933, ENSG00000266984, ENSG00000267001, ENSG00000267036, ENSG00000267059, ENSG00000267076, ENSG00000267110, ENSG00000267140, ENSG00000267150, ENSG00000267173, ENSG00000267174, ENSG00000267179, ENSG00000267188, ENSG00000267191, ENSG00000267261, ENSG00000267314, ENSG00000267346, ENSG00000267385, ENSG00000267422, ENSG00000267472, ENSG00000267594, ENSG00000267623,
ENSG00000267676, ENSG00000267737, ENSG00000267740, ENSG00000267750, ENSG00000267751, ENSG00000267775, ENSG00000267905, ENSG00000267952, ENSG00000267986, ENSG00000268061, ENSG00000268107, ENSG00000268133, ENSG00000268614, ENSG00000268744, ENSG00000268784, ENSG00000268870, ENSG00000268889, ENSG00000269026, ENSG00000269054, ENSG00000269069, ENSG00000269307, ENSG00000269388, ENSG00000269476, ENSG00000269546, ENSG00000269737,
ENSG00000270024, ENSG00000270234, ENSG00000270299, ENSG00000270405, ENSG00000270632, ENSG00000270876, ENSG00000270982, ENSG00000270997, ENSG00000271040, ENSG00000271048, ENSG00000271099, ENSG00000271180, ENSG00000271253, ENSG00000271266, ENSG00000271586, ENSG00000271666, ENSG00000271741, ENSG00000271784, ENSG00000271849, ENSG00000271853, ENSG00000271888, ENSG00000271938, ENSG00000272086, ENSG00000272438, ENSG00000272455,
ENSG00000272459, ENSG00000272524, ENSG00000272556, ENSG00000272657, ENSG00000272679, ENSG00000272714, ENSG00000272865, ENSG00000272869, ENSG00000272888, ENSG00000272916, ENSG00000272933, ENSG00000273046, ENSG00000273129, ENSG00000273154, ENSG00000273179, ENSG00000273249, ENSG00000273269, ENSG00000273299, ENSG00000273345, ENSG00000273432, ENSG00000273586, ENSG00000273623, ENSG00000273674, ENSG00000273734, ENSG00000273904,
ENSG00000273961, ENSG00000274256, ENSG00000274269, ENSG00000274430, ENSG00000275054, ENSG00000275198, ENSG00000275201, ENSG00000275559, ENSG00000275634, ENSG00000275693, ENSG00000276089, ENSG00000276107, ENSG00000276185, ENSG00000276418, ENSG00000276637, ENSG00000276784, ENSG00000277108, ENSG00000277142, ENSG00000277602, ENSG00000277795, ENSG00000277941, ENSG00000277967, ENSG00000278013, ENSG00000278050, ENSG00000278077,
ENSG00000278144, ENSG00000278382, ENSG00000278865, ENSG00000278901, ENSG00000278922, ENSG00000278934, ENSG00000278954, ENSG00000278992, ENSG00000278999, ENSG00000279015, ENSG00000279029, ENSG00000279040, ENSG00000279082, ENSG00000279086, ENSG00000279114, ENSG00000279123, ENSG00000279140, ENSG00000279300, ENSG00000279306, ENSG00000279329, ENSG00000279335, ENSG00000279378, ENSG00000279394, ENSG00000279401, ENSG00000279447,
ENSG00000279453, ENSG00000279460, ENSG00000279476, ENSG00000279491, ENSG00000279532, ENSG00000279539, ENSG00000279541, ENSG00000279609, ENSG00000279613, ENSG00000279630, ENSG00000279650, ENSG00000279663, ENSG00000279691, ENSG00000279742, ENSG00000279752, ENSG00000279753, ENSG00000279794, ENSG00000279799, ENSG00000279809, ENSG00000279836, ENSG00000279901, ENSG00000279908, ENSG00000279926, ENSG00000279939, ENSG00000280129,
ENSG00000280142, ENSG00000280177, ENSG00000280186, ENSG00000280230, ENSG00000280232, ENSG00000280242, ENSG00000280291, ENSG00000280303, ENSG00000280311, ENSG00000280331, ENSG00000280362, ENSG00000280371, ENSG00000280426, ENSG00000280440, ENSG00000280444, ENSG00000280890, ENSG00000280987, ENSG00000281010, ENSG00000281071, ENSG00000281348, ENSG00000281472, ENSG00000281501, ENSG00000281566, ENSG00000281676, ENSG00000282836,
ENSG00000282995, ENSG00000283142, ENSG00000283156, ENSG00000283162, ENSG00000283189, ENSG00000283245, ENSG00000283253, ENSG00000283352, ENSG00000283390, ENSG00000283393, ENSG00000283525, ENSG00000283590, ENSG00000283619, ENSG00000283623, ENTPD1-AS1, ENTPD3-AS1, ENTPD4, ENTPD5, ENTPD6, ENTREP1, ENTREP3, ENY2, EOGT, EP300, EPB41L3,
EPB41L4B, EPC1, EPC1-AS1, EPC2, EPCIP, EPCIP-AS1, EPHA1, EPHA5, EPHA5-AS1, EPHB4, EPHB6, EPHX2, EPN1, EPN2, EPN3, EPRS1, EPS15, ERBB2, ERBB3, ERCC1, ERCC6L2, ERCC6L2-AS1, ERFE, ERGIC1, ERGIC2,
ERGIC3, ERI3, ERICH1, ERICH6, ERICH6-AS1, ERP27, ERP29, ERP44, ERRFI1, ERVE-5, ERVK3-1, ERVW-1, ESCO1, ESCO2, ESF1, ESPL1, ESRP2, ESRRB, ESS2, ESYT2, ETFA, ETFBKMT, ETHE1, ETV2, ETV3,
EVA1C, EVI5, EVL, EVPL, EXD1, EXD3, EXO1, EXO5, EXOC1, EXOC2, EXOC3, EXOC4, EXOC5, EXOC6, EXOC7, EXOSC3, EXOSC6, EXOSC8P1, EXTL3, EYA1, EYA3, EZH1, F11R, F12, F13A1,
F2, FA2H, FAAH, FAAH2, FAAP20, FAAP24, FABP5P3, FABP6, FADS2, FADS3, FAF1, FAHD1, FAM107B, FAM110B, FAM111A, FAM117A, FAM117B, FAM120C, FAM131B-AS2, FAM133B, FAM13A, FAM13B, FAM13C, FAM149B1, FAM151B,
FAM151B-DT, FAM153A, FAM153CP, FAM161B, FAM162A, FAM167A, FAM168A, FAM174B, FAM185A, FAM187A, FAM193B, FAM204A, FAM217B, FAM21EP, FAM220A, FAM221A, FAM222A, FAM222A-AS1, FAM227B, FAM228B, FAM234B, FAM237A, FAM25EP, FAM3A, FAM3C,
FAM43A, FAM47E, FAM47E-STBD1, FAM76A, FAM76B, FAN1, FANCA, FANCD2, FANCM, FAR1, FARP1, FARS2, FARS2-AS1, FASTKD1, FASTKD5, FAT1, FAU, FBF1, FBLN2, FBLN7, FBRS, FBXL16, FBXL18, FBXL19, FBXL19-AS1,
FBXL20, FBXL7, FBXL8, FBXL9P, FBXO11, FBXO15, FBXO22, FBXO25, FBXO32, FBXO34, FBXO34-AS1, FBXO36, FBXO38, FBXO4, FBXO45, FBXO46, FBXO48, FBXO7, FBXO9, FBXW11, FBXW4, FBXW7, FBXW8, FCHO1, FCSK,
FEM1A, FEM1B, FEM1C, FEN1, FER1L4, FERMT2, FEZ2, FFAR3, FGD4, FGD6, FGF12, FGF18, FGF7, FGF9, FGFR1, FGFR2, FGFR4, FGGY, FGL1, FHAD1, FHAD1-AS1, FHIP2A, FHIP2B, FHL1P1, FHL2,
FIBP, FICD, FIRRM, FKBP14, FKBP1A, FKBP3, FKBP4, FKBP7, FKBP8, FLCN, FLJ38576, FLNA, FMC1, FMC1-LUC7L2, FMNL3, FMO5, FMO6P, FNBP1, FNDC3B, FNTB, FOS, FOXA1, FOXA3, FOXB1, FOXG1,
FOXJ1, FOXJ2, FOXJ3, FOXK1, FOXK2, FOXL2NB, FOXN3, FOXO3, FOXO4, FOXP1, FOXRED1, FRA10AC1, FRG1CP, FRG1JP, FRMD5, FRMD6, FRMD6-AS1, FRMD8, FRY, FRYL, FSBP, FSD1, FSIP1, FSIP2, FST,
FSTL5, FTCD, FTH1, FTO, FTSJ1, FUBP1, FUS, FUT6, FXN, FYCO1, FYRD1, FZD2, FZD9, G2E3-AS1, G3BP2, GAB1, GABARAP, GABARAPL1, GABPA, GABPB1, GABPB2, GABRA1, GABRB3, GABRG3, GAD2,
GADD45A, GAK, GALK2, GALNT1, GALNT11, GALNT18, GALNT3, GALNT9, GAPVD1, GARIN5A, GARS1, GAS1RR, GAS2, GAS5, GATAD2A, GATB, GATC, GBA1, GBA1LP, GBE1, GBP1, GCC1, GCC2, GCFC2, GCHFR,
GCLC, GCLM, GCNT1, GDAP1L1, GDF15, GDI1, GEMIN5, GEMIN6, GEMIN7, GET3, GFER, GFI1B, GFM1, GFUS, GGCX, GGH, GGNBP2, GGPS1, GGT1, GGT7, GGTA1, GGTLC1, GHDC, GHET1, GHRHR,
GID4, GIMAP2, GINS3, GINS4, GIT1, GIT2, GK5, GLB1, GLB1L2, GLDC, GLI2, GLI4, GLIPR1L1, GLOD4, GLP2R, GLRA1, GLRX3, GLS2, GLUD1, GLYATL1-AS1, GLYR1, GMDS, GMEB1, GMEB2, GMFB,
GMNC, GMPR2, GMPS, GNA13, GNAI2, GNAL, GNAS, GNB1, GNB1-DT, GNB2, GNB4, GNG4, GNL3L, GNMT, GNPTG, GNRHR2, GNS, GOLGA2P5, GOLGA3, GOLGA7B, GOLGA7B-DT, GOLGA8A, GOLPH3, GORASP1, GORASP2,
GOSR1, GOT1-DT, GOT2, GPAM, GPANK1, GPAT4, GPATCH2, GPATCH2L, GPATCH3, GPBP1L1, GPC2, GPC3, GPHN, GPKOW, GPM6B, GPR108, GPR137C, GPR157, GPR158, GPR161, GPR17, GPR176, GPR176-DT, GPR180, GPR19,
GPR35, GPR37, GPR6, GPR63, GPRASP3, GPRIN1, GPS1, GPSM2, GPX1, GPX4, GPX8, GRAMD1C, GREB1, GRHL1, GRIA2, GRIN1, GRIP1, GRIP2, GRK1, GRK2, GRK6, GRM1, GRM2, GRM4, GRM6,
GRPEL2, GSK3A, GSK3B, GSK3B-DT, GSPT1, GSR, GSTA3, GSTA4, GSTCD, GSTO1, GSTP1, GSTZ1, GSX1, GTF2A1, GTF2E1, GTF2H2C, GTF2H4, GTF2IP12, GTF2IP4, GTF2IRD1, GTF2IRD1P1, GTF2IRD2B, GTF3C1, GTF3C3, GTF3C4,
GTF3C5, GTPBP2, GUCD1, GUCY1A2, GUSB, GUSBP1, H1-4, H1-9P, H2AC11, H2AC12, H2AC15, H2AC21, H2AC4, H2AC6, H2AJ, H2BC11, H2BC12, H2BC15, H2BC18, H2BC4, H3-3B, H3C9P, H3P1, H3P42, H3P43,
H4C11, H4C5, H4C8, HABP2, HACD3, HACE1, HACL2, HADHA, HAGH, HAPSTR1, HARBI1, HARS2, HASPIN, HAUS1, HAUS8, HAVCR2, HAX1, HBP1, HBS1L, HCFC1R1, HCFC2, HCG15, HCG9, HCN1, HDAC11,
HDAC2, HDAC7, HDGF, HDGFL2, HDHD3, HDHD5, HDHD5-AS1, HDIP1, HDLBP, HEATR3, HEATR5A, HEATR5A-DT, HEBP2, HECTD3, HECTD4, HEG1, HEIH, HELQ, HELZ2, HEMGN, HEMK1, HEMK2, HENMT1, HERC1, HERC2P2,
HERC2P3, HERC3, HERC4, HERC5, HERC6, HES1, HES4, HES5, HEXA, HEXA-AS1, HEXD, HEXIM1, HEXIM2, HGD, HGFAC, HHATL, HIBCH, HIF1A, HIF1AN, HIF3A, HIKESHI, HINT1, HINT2, HINT3, HIP1R,
HIRIP3, HIVEP1, HJV, HK1, HLCS-AS1, HLTF, HM13, HMBOX1, HMCN2, HMG20A, HMGA1, HMGB1, HMGB3P22, HMGCS2, HMGN1, HMGN1P33, HMGN3, HMGN4, HMGXB4, HMOX2, HNF1A-AS1, HNRNPA2B1, HNRNPF, HNRNPH3, HNRNPL,
HNRNPM, HNRNPU, HOGA1, HOMER1, HOMER2, HOMER3, HOOK1, HOPX, HOXA11-AS, HOXA13, HOXA7, HOXC4, HOXC5, HOXD8, HPN-AS1, HPS3, HPS4, HRAS, HRCT1, HRH3, HRK, HROB, HS1BP3, HS3ST1, HS3ST2,
HSD11B1L, HSD17B6, HSF2BP, HSP90AB1, HSP90B1, HSPA13, HSPA6, HSPA8, HSPA9, HSPB1, HSPB9, HSPBP1, HSPD1, HSPD1P12, HSPE1, HSPE1-MOB4, HSPH1, HTD2, HTR1A, HTR5A, HTR6, HTRA2, HUS1, HYAL2, HYAL3,
HYAL4, HYCC1, HYPK, IARS1, ICE1, IDI1, IER2, IER5, IFI44, IFI44L, IFITM9P, IFRD1, IFRD2, IFT140, IFT20, IFT38, IFT46, IFT56, IFT81, IFTAP, IGF1R, IGF2BP3, IGFALS, IGFBP3, IGHMBP2,
IGHV3-22, IGHVIII-47-1, IGSF10, IGSF3, IGSF8, IGSF9, IKBKE, IKZF2, IKZF3, IKZF4, IL12RB1, IL13RA1, IL15RA, IL17C, IL17D, IL17RD, IL1RAP, IL1RAPL1, IL1RN, IL20RA, IL2RB, IL40, ILF2, ILRUN, ILRUN-AS1,
IMMT, IMPA2, INAVA, INF2, ING3, ING4, INHBC, INMT, INMT-MINDY4, INO80B, INO80B-WBP1, INO80C, INO80D, INO80E, INPP5K, INSIG1, INSIG1-DT, INSL4, INSL6, INSR, INTS1, INTS12, INTS14, INTS5, INTS8,
INTS9, IP6K2, IPO11, IPO13, IPO4, IPO7, IPO8, IQANK1, IQCE, IQCF3, IQCH, IQCK, IQGAP1, IQGAP3, IQSEC1, IQUB, IREB2, IRF2BP1, IRF2BP2, IRF9, ISG15, ISG20, ISLR2, ISM1, ISOC2,
IST1, ISY1, ISY1-RAB43, ISYNA1, ISYNA1P1, ITFG2, ITFG2-AS1, ITGA3, ITGA7, ITGA9-AS1, ITGAE, ITGAL, ITGB1BP1, ITGB2, ITGB3BP, ITGB5, ITGB7, ITLN2, ITM2C, ITPK1, ITPR1, ITPR1-DT, ITPRIP, IWS1, IYD,
IZUMO4, JADE1, JAK2, JAK3, JAKMIP1, JAKMIP1-DT, JARID2, JARID2-AS1, JCHAIN, JDP2, JKAMP, JMJD1C, JMJD4, JMJD6, JOSD2, JPH4, JPT1, JPX, JTB, JTB-DT, JUND, JUP, KANK1, KANK2, KANSL1L,
KANSL2, KANSL3, KANTR, KARS1P1, KAT14, KAT2A, KAT6B, KAT7, KATNA1, KATNBL1, KAZALD1, KBTBD4, KBTBD6, KBTBD6-DT, KBTBD7, KBTBD8, KCNAB2, KCNB1, KCNC1, KCNC2, KCNC3, KCNH1, KCNH4, KCNH6, KCNIP1-AS1,
KCNIP2, KCNIP2-AS1, KCNJ5-AS1, KCNK1, KCNN3, KCNQ2, KCNQ4, KCNS2, KCNT1, KCTD10, KCTD11, KCTD18, KCTD20, KCTD21, KCTD21-AS1, KCTD3, KCTD5, KCTD6, KCTD9, KDELR1, KDELR2, KDM3A, KDM3B, KDM4A, KDM4B,
KDM4C, KDM5A, KDM5B, KDM5C, KDM5D, KDM6B, KDM8, KHDC1, KHDC1-AS1, KHDC4, KHNYN, KHSRP, KIAA0232, KIAA0319L, KIAA1143, KIAA1191, KIAA1217, KIAA1328P1, KIAA1549, KIAA1586, KIAA1671, KICS2, KIDINS220, KIF13A, KIF13B,
KIF15, KIF16B, KIF17, KIF20A, KIF21A, KIF25, KIF26B, KIF2A, KIF3B, KIF3C, KIF5B, KIFC1, KISS1, KISS1R, KITLG, KLC1, KLF3, KLF4, KLF6, KLHDC10, KLHDC2, KLHDC8A, KLHL12, KLHL17, KLHL20,
KLHL24, KLHL25, KLHL26, KLHL27, KLHL28, KLHL35, KLHL41, KLHL8, KLHL9, KLK12, KLK15, KLK2, KLKB1, KLLN, KLRC2, KLRF1, KLRG1, KLRK1, KMT2A, KMT2B, KMT2C, KMT2D, KMT2E, KMT5B, KNL1,
KNTC1, KPNA5, KPNA6, KPNB1, KPNB1-DT, KPTN, KRABD3, KRABD5, KRAS, KRR1, KRT10, KRT14, KRT15, KRT18P35, KRT18P57, KRT18P68, KRT4, KRT7, KRT8, KRT80, KRT89P, KRT8P14, KRT8P44, KRT8P46, KRTAP10-5,
KRTAP13-2, KRTAP4-6, KRTAP9-6, KSR1, KTN1, KTN1-AS1, KY, KYAT1, L1TD1, L3HYPDH, L3MBTL2, LACTB, LACTB2, LACTB2-AS1, LAD1, LAMA3, LAMC1, LAMP1, LAMTOR2, LARP1, LARP1B, LARS2, LASP1, LAT, LAT2,
LCDR, LCE1C, LCE1F, LCN12, LCN15, LCOR, LCORL, LCP1, LCT-AS1, LDAH, LDHB, LDHD, LDLR, LDLRAD4, LDLRAD4-AS1, LDLRAP1, LEMD3, LEO1, LETM1, LETM2, LGI3, LHFPL4, LHFPL5, LHX3, LIAT1,
LIFR, LIG3, LIMCH1, LIMD1, LIN37, LINC00240, LINC00345, LINC00396, LINC00474, LINC00485, LINC00612, LINC00620, LINC00652, LINC00680, LINC00682, LINC00836, LINC00839, LINC00853, LINC00867, LINC00885, LINC00886, LINC00896, LINC00921, LINC00926, LINC00937,
LINC00964, LINC00967, LINC01068, LINC01089, LINC01121, LINC01168, LINC01260, LINC01300, LINC01322, LINC01337, LINC01359, LINC01409, LINC01494, LINC01503, LINC01535, LINC01547, LINC01549, LINC01558, LINC01574, LINC01586, LINC01587, LINC01623, LINC01730, LINC01745, LINC01756,
LINC01775, LINC01777, LINC01844, LINC01902, LINC01909, LINC01925, LINC01933, LINC01960, LINC01962, LINC01978, LINC01992, LINC02028, LINC02029, LINC02066, LINC02122, LINC02154, LINC02213, LINC02231, LINC02289, LINC02293, LINC02303, LINC02324, LINC02345, LINC02389, LINC02408,
LINC02418, LINC02436, LINC02453, LINC02522, LINC02532, LINC02593, LINC02615, LINC02684, LINC02708, LINC02727, LINC02739, LINC02763, LINC02777, LINC02783, LINC02831, LINC02833, LINC02846, LINC02868, LINC02945, LINC02950, LINC02953, LINC02980, LINC02997, LINC03002, LINC03007,
LINC03008, LINC03013, LINC03064, LINC03093, LINC03107, LINC03122, LINGO1, LIPA, LLGL1, LLGL2, LMAN1, LMAN2, LMAN2L, LMBR1, LMBRD2, LMCD1, LMF1, LMF2, LMNA, LMNB2, LMO4, LMO7, LMOD3, LMTK3, LMX1B,
LMX1B-DT, LNC-RHL1, LNCATV, LNCMB1, LNCMB2, LNPK, LNX1, LOC100128770, LOC100128939, LOC100129434, LOC100129554, LOC100129607, LOC100130612, LOC100287290, LOC100287430, LOC100287840, LOC100288637, LOC100419318, LOC100419762, LOC100420707, LOC100420879, LOC100421622, LOC100422300, LOC100422549, LOC100505942,
LOC100506235, LOC100506869, LOC100506911, LOC100507053, LOC100507250, LOC100533631, LOC100533727, LOC100996660, LOC101060035, LOC101927269, LOC101927822, LOC101927993, LOC101928053, LOC101928557, LOC101928682, LOC101928893, LOC101929609, LOC102723305, LOC102723413, LOC102724159, LOC102724768, LOC105369167, LOC105369885, LOC105370532, LOC105370777,
LOC105370829, LOC105370941, LOC105371062, LOC105371090, LOC105371240, LOC105372155, LOC105372244, LOC105372295, LOC105372480, LOC105372710, LOC105374088, LOC105375589, LOC105375635, LOC105375743, LOC105375992, LOC105376060, LOC105379230, LOC105379388, LOC107984851, LOC107985380, LOC107986208, LOC112268032, LOC112268136, LOC121627959, LOC124900174,
LOC124900192, LOC124900237, LOC124900243, LOC124900275, LOC124900316, LOC124900425, LOC124900448, LOC124900473, LOC124900529, LOC124900562, LOC124900775, LOC124901020, LOC124901355, LOC124901405, LOC124901859, LOC124902062, LOC124902108, LOC124902453, LOC124902609, LOC124902629, LOC124902769, LOC124902860, LOC124903031, LOC124903074, LOC124903098,
LOC124903101, LOC124903931, LOC124903956, LOC124904048, LOC124904242, LOC124904411, LOC124904542, LOC124904721, LOC124904795, LOC124905013, LOC124905119, LOC124906146, LOC124906209, LOC124906380, LOC124906892, LOC124907725, LOC124907890, LOC127814295, LOC646012, LOC730338, LOH12CR2, LOLI1, LONP2, LONRF1, LOXL1,
LOXL3, LPAR6, LPCAT3, LPIN1, LPIN3, LPP, LPP-AS2, LRATD2, LRFN3, LRG1, LRIG1, LRIG2, LRIG3, LRMDA, LRP10, LRP12, LRP2BP, LRP3, LRP4-AS1, LRP6, LRRC14B, LRRC23, LRRC24, LRRC27, LRRC37A15P,
LRRC37A3, LRRC40, LRRC41, LRRC45, LRRC46, LRRC49, LRRC4C, LRRC51, LRRC59, LRRC63, LRRC7, LRRC8A, LRRC8D, LRRC9, LRRD1, LRRK1, LRRTM3, LRSAM1, LRWD1, LSM10, LSM14B, LSM7, LSM8, LSR, LSS,
LST1, LTA4H, LTB4R, LTBP1, LTBP2, LTBP3, LTBP4, LTBR, LTF, LUC7L, LUC7L2, LUC7L3, LYPD5, LYPD6, LYPLAL1, LYPLAL1-DT, LYRM4, LYSMD1, LYSMD2, LYVE1, LZIC, LZTFL1, M6PR, MACROD1, MACROD2,
MACROH2A1, MAD1L1, MAD2L1BP, MAD2L2, MADCAM1, MADD, MAF1, MAFG, MAFTRR, MAGOHB, MALAT1, MALL, MAMDC2-AS1, MAML3, MAMSTR, MAN1A2, MAN2A1, MAN2B2, MANEAL, MANF, MAP1S, MAP2, MAP2K4, MAP3K11, MAP3K6,
MAP3K7, MAP3K7CL, MAP3K9, MAP4K3, MAP7D1, MAPDA, MAPK11, MAPK12, MAPK14, MAPK6, MAPK6-DT, MAPK8, MAPK8IP1, MAPK8IP2, MAPK8IP3, MAPKAPK2, MAPKAPK5, MAPKAPK5-AS1, MAPKBP1, MAPRE1, MAPRE3-AS1, MAPT, MARCHF2, MARCHF4, MARCHF5,
MARCHF7, MARCKS, MARK2, MARK3, MARK4, MARVELD1, MARVELD2, MAST1, MAST3, MASTL, MAT2A, MAT2B, MATCAP2, MATN1-AS1, MATN2, MATR3, MAU2, MAX, MB, MBD3, MBD6, MBLAC2, MBNL1, MBNL1-AS1, MBP,
MBTD1, MBTPS1, MBTPS2, MCAT, MCCC1, MCEE, MCF2L, MCFD2, MCIDAS, MCM3AP-AS1, MCM4, MCM7, MCOLN1, MCRIP1, MCRIP2, MDH1, MDP1, MEAF6, MEAK7, MECR, MED11, MED12L, MED13L, MED15, MED16,
MED18, MED20, MED22, MED23, MED24, MED27, MED30, MED4, MED7, MEF2C-AS1, MEI1, MEN1, MEPCE, MESP1, MET, METAP1, Metazoa_SRP, METTL14, METTL14-DT, METTL15, METTL25, METTL26, METTL2A, METTL2B, METTL3,
METTL5, METTL8, METTL9, MEX3A, MEX3D, MFF, MFF-DT, MFN1, MFSD11, MFSD2A, MGAT1, MGAT5, MGC16275, MGRN1, MHENCR, MIA2, MIA3, MIB1, MICAL1, MICAL2, MICAL3, MICOS13, MICU2, MIDEAS, MIEF2,
MIER1, MIER2, MIF, MIGA1, MIGA2, MIIP, MILIP, MIMS1, MIMT1, MINCR, MINDY1, MIPEP, MIPEPP3, MIPOL1, MIR1224, MIR1238, MIR1273C, MIR1284, MIR1302-3, MIR1302-4, MIR1302-5, MIR132, MIR153-1, MIR193A, MIR203A,
MIR2113HG, MIR22HG, MIR300, MIR30D, MIR3143, MIR3163, MIR3173, MIR3174, MIR3188, MIR3189, MIR345, MIR34AHG, MIR3613, MIR3650, MIR365BHG, MIR3663, MIR3684, MIR378J, MIR3978, MIR4259, MIR4286, MIR433, MIR4428, MIR4449, MIR4458HG,
MIR4470, MIR4479, MIR4481, MIR4519, MIR4521, MIR4661, MIR4669, MIR4672, MIR4674, MIR4716, MIR4734, MIR4754, MIR4757, MIR4799, MIR5093, MIR5188, MIR5194, MIR5197, MIR525, MIR545, MIR548AA2, MIR548AL, MIR548AW, MIR548AX, MIR5586,
MIR567, MIR5681A, MIR5695, MIR5702, MIR578, MIR589, MIR6068, MIR6079, MIR6089, MIR615, MIR638, MIR6715A, MIR6715B, MIR6854, MIR7-3, MIR7-3HG, MIR7155, MIR762HG, MIR7850, MIR7851, MIR8066, MIR8074, MIR9-3HG, MIR99AHG, MIS18A,
MIS18BP1, MITD1, MITF, MIX23, MKKS, MKLN1, MKLN1-AS, MKNK2, MKRN2, MKRN2OS, MKRN3, MLF1, MLF1-DT, MLH1, MLH3, MLLT1, MLLT10, MLLT6, MLXIP, MMACHC, MME, MMEL1, MMP17, MMP2, MMP7,
MMS22L, MNAT1, MNT, MOB3A, MOB4, MOGAT2, MON1A, MON2, MORC2, MORC3, MORF4L1, MORF4L2, MPDU1-AS1, MPDZ, MPHOSPH10, MPHOSPH6, MPHOSPH9, MPI, MPIG6B, MPLKIP, MPND, MPRIP, MRAS, MRFAP1, MRFAP1L1,
MRGPRX13P, MRGPRX3, MRI1, MRLN, MRM2, MRM3, MRNIP, MROH1, MROH8, MROH9, MRPL1, MRPL10, MRPL13, MRPL16, MRPL20, MRPL21, MRPL24, MRPL3, MRPL34, MRPL36, MRPL39, MRPL4, MRPL42, MRPL42P6, MRPL46,
MRPL50, MRPL54, MRPL58, MRPL9, MRPS10, MRPS11, MRPS12, MRPS14, MRPS15, MRPS16, MRPS17, MRPS18C, MRPS2, MRPS21P7, MRPS22, MRPS23, MRPS24, MRPS25, MRPS31, MRPS33, MRPS5, MRPS6, MRRF, MRTFA, MRTFB,
MS4A14, MSANTD4, MSL1, MSL2, MSL3, MSL3P1, MT2A, MTA1, MTA2, MTARC1, MTBP, MTCH1, MTCL1, MTCL2, MTDH, MTERF1, MTERF3, MTERF4, MTF2, MTFR1L, MTG2, MTHFD1, MTHFD2L, MTHFSD, MTM1,
MTMR10, MTMR12, MTMR14, MTMR2, MTMR3, MTMR9, MTND3P2, MTND4LP2, MTND4P2, MTOR, MTPN, MTR, MTRES1, MTRF1, MTUS1, MUS81, MUTYH, MVB12A, MVB12B, MVK, MXD4, MXI1, MXRA7, MYADM, MYBL1,
MYBL2, MYBPC1, MYCBP2-AS1, MYEF2, MYEOV, MYH10, MYH11, MYH14, MYL6B, MYNN, MYO10, MYO15B, MYO19, MYO1B, MYO1C, MYO9B, MYORG, N4BP2, N4BP3, NAA20, NAA35, NAA38, NAA80, NAAA, NAALADL2,
NABP1, NACA3P, NACAP10, NACC1, NACC2, NADK2, NAE1, NAGPA, NALT1, NANP, NAP1L1, NAPEPLD, NAPG, NAPSB, NAT1, NATD1, NAV1, NAXD, NBEAL1, NBPF14, NBPF19, NBPF26, NBR2, NCAM2, NCAPH2,
NCBP3, NCKAP1, NCLN, NCOA3, NCOA4, NCOA5, NCOA6, NCOA7, NCOR1, NCOR2, NDC1, NDE1, NDEL1, NDOR1, NDRG1, NDST1, NDST2, NDUFA10, NDUFA11, NDUFA12, NDUFA13, NDUFA3, NDUFA5, NDUFA6-DT, NDUFA7,
NDUFA9, NDUFAF1, NDUFAF3, NDUFAF4, NDUFAF5, NDUFAF6, NDUFB1, NDUFB10, NDUFB7, NDUFC1, NDUFC2, NDUFC2-KCTD14, NDUFS3, NDUFS7, NDUFS8, NDUFV2, NDUFV2-AS1, NEAT1, NECAB2, NECAB3, NECAP2, NECTIN1, NECTIN4, NEDD1, NEDD4,
NEDD4L, NEDD8, NEDD8-MDP1, NEFM, NEGR1, NEK7, NELFA, NELFB, NELFCD, NELFE, NELL2, NEMF, NEMP2, NEMP2-DT, NENFP3, NET1, NEURL2, NEUROD2, NEUROD4, NF1, NFASC, NFATC1, NFATC3, NFE2L1, NFIB,
NFIX, NFKBIA, NFKBIB, NFKBID, NFXL1, NFYB, NFYC, NGDN, NGEF, NHEJ1, NHLH2, NHLRC1, NHSL1, NIBAN2, NICN1, NICOL1, NIF3L1, NINL, NIP7, NIPA1, NIPA2, NIPSNAP1, NIPSNAP2, NIT1, NKAIN1,
NKAPD1, NKAPP1, NKILA, NKIRAS1, NKIRAS2, NLE1, NLGN1, NLRP14, NLRP8, NLRX1, NMBR, NMD3, NME4, NMNAT1, NMRAL1, NMT1, NMUR2, NOC3L, NOC4L, NODAL, NOL11, NOL12, NOL6, NOL8, NOL9
